Set: Peroxynitrous Acid
Species: Homo sapiens
Database: Harmonizome dataset CTD Gene-Chemical Interactions
Description: A nitrogen oxoacid that has formula HNO3. (Chemical Entities of Biological Interest Ontology, CHEBI_25942)
Link: http://ctdbase.org/detail.go?type=chem&acc=D030421
Set type: chemical
Association: gene-chemical associations by manual literature curation
Measurement: association by literature curation

Genes (36):
- CASP3 (caspase 3)
- BNIP3 (BCL2 interacting protein 3)
- SOD2 (superoxide dismutase 2)
- CXCL8 (C-X-C motif chemokine ligand 8)
- VDAC1 (voltage dependent anion channel 1)
- NOA1 (nitric oxide associated 1)
- NOS3 (nitric oxide synthase 3)
- BAX (BCL2 associated X, apoptosis regulator)
- PRKAA2 (protein kinase AMP-activated catalytic subunit alpha 2)
- CREB1 (cAMP responsive element binding protein 1)
- SOD1 (superoxide dismutase 1)
- RELA (RELA proto-oncogene, NF-kB subunit)
- ALB (albumin)
- HMOX1 (heme oxygenase 1)
- NAT2 (N-acetyltransferase 2)
- CAT (catalase)
- NOS2 (nitric oxide synthase 2)
- NAT1 (N-acetyltransferase 1)
- BCL2 (BCL2 apoptosis regulator)
- TNF (tumor necrosis factor)
- ALOX5 (arachidonate 5-lipoxygenase)
- SMPD1 (sphingomyelin phosphodiesterase 1)
- GSR (glutathione-disulfide reductase)
- MGST1 (microsomal glutathione S-transferase 1)
- FASN (fatty acid synthase)
- NGF (nerve growth factor)
- CBS (cystathionine beta-synthase)
- FGFR1 (fibroblast growth factor receptor 1)
- FOS (Fos proto-oncogene, AP-1 transcription factor subunit)
- CACNA1C (calcium voltage-gated channel subunit alpha1 C)
- RCAN1 (regulator of calcineurin 1)
- AGT (angiotensinogen)
- GSTA2 (glutathione S-transferase alpha 2)
- GPX1 (glutathione peroxidase 1)
- AGTR2 (angiotensin II receptor type 2)
- CASP9 (caspase 9)
